Set: Systemic scleroderma
Species: Homo sapiens
Database: Enrichr library Jensen DISEASES
Set type: genes associated with a disease
Resource: http://diseases.jensenlab.org/

Genes (31):
- SOX5 (SRY-box transcription factor 5)
- ZC3H10 (zinc finger CCCH-type containing 10)
- DDR1 (discoidin domain receptor tyrosine kinase 1)
- GRB10 (growth factor receptor bound protein 10)
- MUC21 (mucin 21, cell surface associated)
- HLA-DPB1 (major histocompatibility complex, class II, DP beta 1)
- CD247 (CD247 molecule)
- TSBP1 (testis expressed basic protein 1)
- IRF5 (interferon regulatory factor 5)
- NOTCH4 (notch receptor 4)
- HLA-DQA1 (major histocompatibility complex, class II, DQ alpha 1)
- HSPA1L (heat shock protein family A (Hsp70) member 1 like)
- PSORS1C2 (psoriasis susceptibility 1 candidate 2)
- CDH7 (cadherin 7)
- HLA-DQB2 (major histocompatibility complex, class II, DQ beta 2)
- HLA-DRA (major histocompatibility complex, class II, DR alpha)
- TNXB (tenascin XB)
- MICA (MHC class I polypeptide-related sequence A)
- HLA-DQB1 (major histocompatibility complex, class II, DQ beta 1)
- TNPO3 (transportin 3)
- AGER (advanced glycosylation end-product specific receptor)
- PSORS1C1 (psoriasis susceptibility 1 candidate 1)
- STAT4 (signal transducer and activator of transcription 4)
- HLA-DPA1 (major histocompatibility complex, class II, DP alpha 1)
- ATF6B (activating transcription factor 6 beta)
- HLA-DQA2 (major histocompatibility complex, class II, DQ alpha 2)
- WHR1 (winged helix repair factor 1)
- MSH5 (mutS homolog 5)
- TNIP1 (TNFAIP3 interacting protein 1)
- MICB (MHC class I polypeptide-related sequence B)
- PRRT1 (proline rich transmembrane protein 1)
